GO term: negative regulation of constitutive secretory pathway
Species: Macaca mulatta
Database: Gene Ontology annotations
Description: Any process that stops, prevents or reduces the frequency, rate or extent of constitutive secretory pathway.
Identifier: GO:1903434
Synonyms: down regulation of constitutive secretory pathway; down-regulation of constitutive secretory pathway; downregulation of constitutive secretory pathway
Parent terms: is a negative regulation of exocytosis; is a regulation of constitutive secretory pathway
Regulates: negatively regulates constitutive secretory pathway
Aspect: biological process
Evidence codes: IEA electronic annotation

Genes annotated directly (1):
- RAB33B (RAB33B, member RAS oncogene family): involved in, IEA
